Organism: Sus scrofa
Source: Gene Ontology annotations
Aspect: biological process
Evidence codes: IBA biological aspect of ancestor; IEA electronic annotation; ISS sequence or structural similarity

Genes annotated directly (5):
- DMRT1 (doublesex and mab-3 related transcription factor 1): involved in, IEA; ISS
- LOC106504154 (sex-determining region Y protein): involved in, IEA; IBA
- NR5A1 (nuclear receptor subfamily 5 group A member 1): involved in, IEA
- SIX4 (SIX homeobox 4): involved in, IEA
- SRY (sex determining region Y): involved in, IEA; IBA

Further genes annotated to more specific terms (1):
SOX9

GO term: male sex determination
The specification of male sex of an individual organism.
Identifier: GO:0030238
Parent terms: is a sex determination; part of multicellular organism development
Child terms with annotated genes: male germ-line sex determination (1)
